Organism: Rattus norvegicus
Source: Gene Ontology annotations
Aspect: biological process
Evidence codes: ISO sequence orthology

Genes annotated directly (2):
- Rac1 (Rac family small GTPase 1): acts upstream of or within, ISO
- Rac3 (Rac family small GTPase 3): acts upstream of or within, ISO

Further genes annotated to more specific terms (6):
Arx Cntn2 Drd1 Drd2 Fezf2 Lhx6

GO term: cerebral cortex GABAergic interneuron development
The process whose specific outcome is the progression of a cerebral cortex GABAergic interneuron over time, from initial commitment to its fate, to the fully functional differentiated cell.
Identifier: GO:0021894
Parent terms: is a forebrain neuron development; part of cerebral cortex GABAergic interneuron differentiation
Child terms with annotated genes: cerebral cortex GABAergic interneuron migration (6)
